Organism: Gallus gallus
Source: Gene Ontology annotations
Aspect: molecular function
Evidence codes: IBA biological aspect of ancestor; IEA electronic annotation

Genes annotated directly (1):
- NTS (neurotensin): enables, IBA; IEA

Further genes annotated to more specific terms (21):
A0A8V1AI14, ADCYAP1, AGRP, APELA, APLN, ASIP, CCKBR, EDN2, EDN3, GAL, HCRT, LOC121110414, LOC121111891, NMB, NMU, NPY, PMCH, POMC, PYY, UCN3, VIP

GO term: neuropeptide receptor binding
Binding to a neuropeptide receptor.
Identifier: GO:0071855
Parent terms: is a G protein-coupled receptor binding
Child terms with annotated genes: apelin receptor binding (2); bombesin receptor binding (3); cholecystokinin receptor binding (1); galanin receptor binding (1); melanin-concentrating hormone receptor binding (1); melanocortin receptor binding (3); neuropeptide Y receptor binding (2); orexigenic neuropeptide QRFP receptor binding (1); vasoactive intestinal polypeptide receptor binding (2); orexin receptor binding (1); neuromedin U receptor binding (1); corticotropin-releasing hormone receptor binding (3)
